Organism: Aspergillus nidulans FGSC A4
Source: Gene Ontology annotations
Aspect: biological process
Evidence codes: IBA biological aspect of ancestor; IEA electronic annotation

Genes annotated directly (3):
- ANIA_05802 (protein swoK): involved in, IBA
- ANIA_06123 (splicing regulator NSRP1-like domain-containing protein): involved in, IEA
- ANIA_10537 (putative YT521-B-like splicing factor): involved in, IBA

GO term: regulation of alternative mRNA splicing, via spliceosome
Any process that modulates the frequency, rate or extent of alternative splicing of nuclear mRNAs.
Identifier: GO:0000381
Synonyms: regulation of alternative nuclear mRNA splicing, via spliceosome
Parent terms: is a regulation of mRNA splicing, via spliceosome
Regulates: regulates alternative mRNA splicing, via spliceosome
